Gene list: Syringocystadenoma papilliferum
Species: Homo sapiens
Database: Enrichr library Rare Diseases AutoRIF ARCHS4 Predictions
Set type: genes associated with a disease
Resource: https://amp.pharm.mssm.edu/geneshot/

Genes (200):
ABCC1, ACTN1, ACTN4, ADAM15, AKT1, AKT1S1, ANAPC2, ANKRD52, ANXA11, APH1A, ARHGEF11, ATXN2L, ATXN7L3, BAG6, BCL9L, BLTP2, BSG, CALR, CANT1, CAPN1, CAPN15, CAPNS1, CAPZB, CARM1, CCAR2,
CDC42BPB, CDC42EP1, CENPB, CEP170B, CERS2, CHMP4B, CHPF2, CIC, CLCN7, CLPTM1, CLTB, CLUH, CNOT12, CNOT3, CORO1B, CRTAP, CTDSP1, CTDSP2, CTNNA1, CTNND1, DCAF15, DNM2, DVL3, EIF3B, EIF4G1,
ERF, ERGIC1, ESRRA, FAM120A, FBRS, FLII, FURIN, GAK, GANAB, GATAD2A, GIPC1, GNB2, GPR107, GRINA, HDGF, HDLBP, HNRNPL, HNRNPUL1, HR, INF2, INPPL1, INTS1, IRAK1, ISY1-RAB43, ITPR3,
JUP, KDM5C, KHSRP, KIAA2013, KLF16, KLF5, LAD1, LAMP1, LASP1, LMF2, LMNA, LRP10, LRP5, LRRC59, MAP3K6, MAPKAPK2, MGAT1, MGAT4B, MINK1, MLEC, MOGS, MVP, MYH9, MYO1C, NACC1,
NBL1, NCOR2, NDST1, NELFB, NFE2L1, NHSL3, NIBAN2, NOP9, NUCB1, OGFR, P4HB, PACSIN2, PCNX3, PERP, PHRF1, PIEZO1, PKM, PKP3, PLCB3, PLOD3, PLXNB2, PNPLA6, PPARD, PPP6R1, PRKCSH,
PRPF19, PRRC2A, PSMD3, PTBP1, PTPA, PTPN23, PXN, RAB1B, RAB35, RAB5C, RAD23B, RARG, REXO1, RHOC, RPS6KA4, RRBP1, RUSF1, RXRA, S100A16, SACK1H, SART1, SBF1, SBNO2, SCAF1, SCRIB,
SDC1, SDF4, SEC16A, SEC61A1, SENP3, SEPTIN9, SERINC2, SH3BP5L, SHC1, SLC27A4, SLC38A10, SLC39A7, SLC4A2, SLC9A1, SMARCD2, SMG5, SNX33, SSH3, ST14, ST3GAL4, STRN4, SUPT6H, SURF4, SZRD1, TAOK2,
TBC1D9B, TFE3, TLN1, TMBIM1, TMED9, TMEM127, TMEM214, TMEM250, TMEM259, TMEM63B, TNFRSF1A, TPD52L2, TPM4, TRAF7, TRIM25, TRIM29, U2AF2, UPF1, WDR1, WDR81, XAB2, ZC3H7B, ZDHHC5, ZNF865, ZYX
